Organism: Homo sapiens
Source: Harmonizome dataset GO Molecular Function Annotations 2023
Set type: molecular function
Association: gene-molecular function associations from curated gene annotations
Measurement: association by literature curation

Genes (16):
- ZRANB3 (zinc finger RANBP2-type containing 3)
- ERCC5 (ERCC excision repair 5, endonuclease)
- RPS3 (ribosomal protein S3)
- MRE11 (MRE11 double strand break repair nuclease)
- N4BP2 (NEDD4 binding protein 2)
- MAP1S (microtubule associated protein 1S)
- NME1 (NME/NM23 nucleoside diphosphate kinase 1)
- ERCC4 (ERCC excision repair 4, endonuclease catalytic subunit)
- ANKLE1 (ankyrin repeat and LEM domain containing 1)
- ENDOG (endonuclease G)
- DNASE1L3 (deoxyribonuclease 1L3)
- APEX1 (apurinic/apyrimidinic endodeoxyribonuclease 1)
- AEN (apoptosis enhancing nuclease)
- DFFB (DNA fragmentation factor subunit beta)
- APLF (aprataxin and PNKP like factor)
- MBD4 (methyl-CpG binding domain 4, DNA glycosylase)

Set: DNA nuclease activity
Catalysis of the hydrolysis of ester linkages within deoxyribonucleic acid. (Gene Ontology, GO_0004536)
Link: http://amigo.geneontology.org/amigo/term/GO:0004536
